# NAD+ poly-ADP-ribosyltransferase activity

Organism: Mus musculus
Source: Gene Ontology annotations
Aspect: molecular function
Evidence codes: IBA biological aspect of ancestor; IDA direct assay; IEA electronic annotation; IMP mutant phenotype; ISO sequence orthology; ISS sequence or structural similarity

Catalysis of the reaction: NAD+ + (ADP-D-ribosyl)(n)-acceptor = nicotinamide + (ADP-D-ribosyl)(n+1)-acceptor.

Genes annotated directly (19):
- Art1 (ADP-ribosyltransferase 1): enables, IDA PMID:11587854; IDA PMID:8703012; IDA PMID:8704249; IDA PMID:9052744; 1 more
- Parp1 (poly (ADP-ribose) polymerase family, member 1): enables, IDA PMID:22736760; IMP PMID:24449909; IDA (part of protein poly-ADP-ribosylation; occurs in nucleus) PMID:28991266; IEA; 4 more
- Parp10 (poly (ADP-ribose) polymerase family, member 10): enables, IEA; IBA; ISO
- Parp11 (poly (ADP-ribose) polymerase family, member 11): enables, IEA; ISO; IBA
- Parp12 (poly (ADP-ribose) polymerase family, member 12): enables, IEA; IBA
- Parp14 (poly (ADP-ribose) polymerase family, member 14): enables, IMP PMID:22841009; IEA; IBA; ISO; 1 more
- Parp16 (poly (ADP-ribose) polymerase family, member 16): enables, IEA; IBA; ISO
- Parp2 (poly (ADP-ribose) polymerase family, member 2): enables, IDA PMID:10364231; IDA PMID:12065591; IEA; IBA; 1 more
- Parp3 (poly (ADP-ribose) polymerase family, member 3): enables, IEA; ISO; IBA
- Parp4 (poly (ADP-ribose) polymerase family, member 4): enables, IEA; IBA; ISO
- Parp6 (poly (ADP-ribose) polymerase family, member 6): enables, IEA; IBA
- Parp8 (poly (ADP-ribose) polymerase family, member 8): enables, IEA; IBA
- Parp9 (poly (ADP-ribose) polymerase family, member 9): enables, IEA; ISS; IBA; ISO
- Sirt2 (sirtuin 2): enables, IEA
- Sirt4 (sirtuin 4): enables, IMP PMID:23663782; ISS; IBA; IEA; 2 more
- Tiparp (TCDD-inducible poly(ADP-ribose) polymerase): enables, IDA PMID:23275542; IEA; IBA; ISO PMID:23275542
- Tnks (tankyrase, TRF1-interacting ankyrin-related ADP-ribose polymerase): enables, IEA; ISO; ISS; IBA
- Tnks2 (tankyrase, TRF1-interacting ankyrin-related ADP-ribose polymerase 2): enables, IEA; ISS; IBA; ISO
- Zc3hav1 (zinc finger CCCH type, antiviral 1): enables, IEA

Genes annotated directly: enables, IBA (6):
- Ankrd66 (ankyrin repeat domain 66)
- Art2b (ADP-ribosyltransferase 2b)
- Art3 (ADP-ribosyltransferase 3)
- Art4 (ADP-ribosyltransferase 4)
- Art5 (ADP-ribosyltransferase 5)
- Potefam3a (POTE ankyrin domain family member 3A)

Identifier: GO:0003950
Synonyms: NAD ADP-ribosyltransferase activity
Parent terms: is a pentosyltransferase activity
